Organism: Mus musculus
Source: MSigDB 2026.2.Mm, Reactome pathways

Members (5):
Irs2, Ins2, Grb10, Ins1, Insr

Set: REACTOME_IRS_ACTIVATION
IRS activation
Exact source: R-MMU-74713
